Goniodysgenesis
Homo sapiens, DisGeNET, all sources

UMLS: C0311237
Class: Congenital Abnormality

Score below 0.1, mostly text-mined (6):
FOXC1, CYP1B1, MYOC, SLC26A4, PTGDS, GPATCH3
